Compound: WAY-350164
Species: Homo sapiens
Database: Probes & Drugs

Targets (9):
- RAB9A (RAB9A, member RAS oncogene family): biochemical pActivity 5.9
- CYP2C19 (cytochrome P450 family 2 subfamily C member 19): biochemical pActivity 4.9
- SMN1 (survival of motor neuron 1, telomeric): biochemical pActivity 4.95
- FTL (ferritin light chain): biochemical pActivity 4.5
- CYP1A2 (cytochrome P450 family 1 subfamily A member 2): biochemical pActivity 4.8
- NPC1 (NPC intracellular cholesterol transporter 1): biochemical pActivity 5.8
- CYP2C9 (cytochrome P450 family 2 subfamily C member 9): biochemical pActivity 5.8
- RORC (RAR related orphan receptor C): biochemical pActivity 5.0
- POLB (DNA polymerase beta): biochemical pActivity 5.1
